Organism: Mus musculus
Source: miEAA, GO Annotations indirect mature

microRNAs (2):
mmu-miR-181a-5p, mmu-miR-149-5p

microRNA set: SUMO activating enzyme activity (GO:0019948)
